Organism: Homo sapiens
Source: miEAA, miRPathDB GO Biological process mature

microRNAs (43):
hsa-miR-223-3p, hsa-miR-92a-3p, hsa-miR-30e-5p, hsa-miR-548d-3p, hsa-miR-548bb-3p, hsa-let-7b-5p, hsa-miR-1296-5p, hsa-miR-205-5p, hsa-miR-4741, hsa-miR-30a-5p, hsa-miR-212-3p, hsa-miR-331-3p, hsa-miR-615-3p, hsa-miR-155-5p, hsa-miR-193b-3p, hsa-miR-5587-3p, hsa-miR-148a-3p, hsa-miR-34a-3p, hsa-miR-19a-3p, hsa-miR-218-5p, hsa-miR-6789-5p, hsa-miR-186-5p, hsa-miR-548ac, hsa-miR-29b-3p, hsa-miR-149-5p,
hsa-miR-15b-5p, hsa-miR-199a-3p, hsa-miR-30c-5p, hsa-miR-16-5p, hsa-miR-221-3p, hsa-miR-548z, hsa-miR-744-5p, hsa-miR-100-5p, hsa-miR-663a, hsa-miR-34a-5p, hsa-miR-21-5p, hsa-miR-130a-3p, hsa-miR-4675, hsa-miR-215-5p, hsa-miR-26a-5p, hsa-miR-192-5p, hsa-miR-548h-3p, hsa-miR-196b-5p

microRNA set: regulation of chromosome organization
